# histone H3 methyltransferase activity

Organism: Danio rerio
Source: Gene Ontology annotations
Aspect: molecular function
Evidence codes: IBA biological aspect of ancestor; IEA electronic annotation

Catalysis of the reaction: S-adenosyl-L-methionine + a histone H3 = S-adenosyl-L-homocysteine + a methylated histone H3. Histone methylation generally occurs on either an arginine or a lysine residue.

Genes annotated directly (4):
- ash1l (ASH1 like histone lysine methyltransferase): enables, IEA
- dot1l (DOT1 like histone lysine methyltransferase): enables, IEA
- nsd2 (nuclear receptor binding SET domain protein 2): enables, IEA
- setd7 (SET domain containing 7, histone lysine methyltransferase): enables, IBA

Further genes annotated to more specific terms (34):
carm1, ehmt1b, ezh1, ezh2, jarid2b, kmt2a, kmt2ba, kmt2bb, kmt2ca, kmt2cb, kmt2d, mettl23, nsd1a, nsd1b, nsd3, prdm16, prdm9, prmt6, setd1a, setd1ba, setd1bb, setd2, setd3, setdb1a, setdb1b,
setdb2, smyd1a, smyd2a, smyd2b, smyd3, smyd4, smyd5, suv39h1a, suv39h1b

Identifier: GO:0140938
Synonyms: histone H3 methylase activity
Parent terms: is a histone methyltransferase activity
Child terms with annotated genes: histone H3K79 methyltransferase activity (1); histone H3R17 methyltransferase activity (2); histone H3K4 methyltransferase activity (18); histone H3K9 methyltransferase activity (8); histone H3K36 methyltransferase activity (10); histone H3K27 methyltransferase activity (4); histone H3R2 methyltransferase activity (2); histone H3R26 methyltransferase activity (1)
